Organism: Mus musculus
Source: Alliance of Genome Resources curated wild-type expression
Aspect: anatomical structure

Genes expressed here (105):
- Mir218-2 (microRNA 218-2): (TS21, RNA in situ) PMID:22753148
- Tgfbr1 (transforming growth factor, beta receptor I): (TS23, immunohistochemistry) PMID:18572160
- Bmpr1a (bone morphogenetic protein receptor, type 1A): (TS21, RNA in situ) PMID:21034733
- Lef1 (lymphoid enhancer binding factor 1): (TS21, RNA in situ) PMID:11091071
- Rarb (retinoic acid receptor, beta): (TS22, RNA in situ) PMID:1966045
- Akt1 (Akt serine/threonine kinase 1): (TS24, immunohistochemistry) PMID:23053848; (TS27, immunohistochemistry) PMID:23053848
- Mir363 (microRNA 363): (TS21, RNA in situ) PMID:22753148
- Bmper (BMP-binding endothelial regulator): (TS23, RNA in situ) PMID:26483492; (TS21, RNA in situ) PMID:26483492
- Runx2 (runt related transcription factor 2): (TS22, immunohistochemistry) PMID:23053848; (TS24, RNA in situ) PMID:22300525; 4 more
- Stub1 (STIP1 homology and U-Box containing protein 1): (TS27, immunohistochemistry) PMID:37213079; (TS24, RNA in situ) PMID:37213079; 1 more
- Tfap2b (transcription factor AP-2 beta): (TS21, RNA in situ) PMID:33460639; (TS22, RNA in situ) PMID:33460639
- Grem1 (gremlin 1, DAN family BMP antagonist): (TS22, RNA in situ) PMID:17164417
- Col1a1 (collagen, type I, alpha 1): (TS26, RNA in situ) PMID:1879336
- Ano6 (anoctamin 6): (TS26, RNA in situ) PMID:19059364
- Ano1 (anoctamin 1, calcium activated chloride channel): (TS26, RNA in situ) PMID:19059364; (TS22, RNA in situ) PMID:19059364
- Gli2 (GLI-Kruppel family member GLI2): (TS21, RNA in situ) PMID:9655803
- Itga6 (integrin alpha 6): (TS22, immunohistochemistry) PMID:8834471
- Mir218-1 (microRNA 218-1): (TS21, RNA in situ) PMID:22753148
- Sostdc1 (sclerostin domain containing 1): (TS22, RNA in situ) PMID:22833125
- Ctnnb1 (catenin beta 1): (TS22, immunohistochemistry) PMID:14997319; (TS27, immunohistochemistry) PMID:18723525
- Ltbp3 (latent transforming growth factor beta binding protein 3): (TS24, RNA in situ) PMID:25669657
- Gli3 (GLI-Kruppel family member GLI3): (TS22, RNA in situ) PMID:9655803
- Twist1 (twist basic helix-loop-helix transcription factor 1): (TS22, RNA in situ) PMID:8573722; (TS26, RNA in situ) PMID:8573722
- Robo2 (roundabout guidance receptor 2): (TS26, RNA in situ) PMID:11520671; (TS24, RNA in situ) PMID:11520671; 1 more
- Axin2 (axin 2): (TS26, knock-in reporter) PMID:19653310; (TS21, knock-in reporter) PMID:19653310
- Rps6ka2 (ribosomal protein S6 kinase A2): (TS26, RNA in situ) PMID:24416220
- Mdk (midkine): (TS21, RNA in situ) PMID:7698992
- Hey2 (hairy/enhancer-of-split related with YRPW motif 2): (TS27, RNA in situ) PMID:29155305; (TS28, RNA in situ) PMID:29155305; 4 more
- Lgr6 (leucine-rich repeat-containing G protein-coupled receptor 6): (TS22, RNA in situ) PMID:24616052
- Sdc4 (syndecan 4): (TS26, immunohistochemistry) PMID:25174688
- Mir193a (microRNA 193a): (TS21, RNA in situ) PMID:22753148
- Tnc (tenascin C): (TS21, immunohistochemistry) PMID:2451586
- Pax9 (paired box 9): (TS21, RNA in situ) PMID:29155305
- Rbp1 (retinol binding protein 1, cellular): (TS22, RNA in situ) PMID:1966045
- Lgr5 (leucine rich repeat containing G protein coupled receptor 5): (TS21, RNA in situ) PMID:24616052
- Sfrp5 (secreted frizzled-related sequence protein 5): (TS21, RNA in situ) PMID:26483492
- Ano3 (anoctamin 3): (TS22, RNA in situ) PMID:19059364; (TS21, RNA in situ) PMID:19059364
- Dlx3 (distal-less homeobox 3): (TS27, immunohistochemistry) PMID:37213079
- Gapdh (glyceraldehyde-3-phosphate dehydrogenase): (TS26, RNA in situ) PMID:18228199
- Klf10 (Kruppel-like transcription factor 10): (TS22, immunohistochemistry) PMID:26310138; (TS24, immunohistochemistry) PMID:26310138; 1 more
- Yeats4 (YEATS domain containing 4): (TS22, RNA in situ) PMID:33460639
- Wnt5a (WNT family member 5A): (TS22, RNA in situ) PMID:10415363; (TS21, RNA in situ) PMID:10415363
- Ptch1 (patched 1): (TS21, RNA in situ) PMID:19394325; (TS22, RNA in situ) PMID:19394325
- Tfap2a (transcription factor AP-2, alpha): (TS22, RNA in situ) PMID:33460639; (TS21, RNA in situ) PMID:33460639
- Fgf3 (fibroblast growth factor 3): (TS21, RNA in situ) PMID:11091071
- Pou5f1 (POU domain, class 5, transcription factor 1): (TS25, immunohistochemistry) PMID:22159899; (TS24, immunohistochemistry) PMID:22159899; 1 more
- Mki67 (antigen identified by monoclonal antibody Ki 67): (TS24, immunohistochemistry) PMID:34724040; (TS24, immunohistochemistry) PMID:37213079; 4 more
- Sfrp1 (secreted frizzled-related protein 1): (TS23, RNA in situ) PMID:9739103
- Gli1 (GLI-Kruppel family member GLI1): (TS22, RNA in situ) PMID:19394325; (TS21, RNA in situ) PMID:19394325
- Evc2 (EvC ciliary complex subunit 2): (TS24, RNA in situ) PMID:23239958
- Rb1 (RB transcriptional corepressor 1): (TS27, RNA in situ) PMID:22300525; (TS24, RNA in situ) PMID:22300525
- Sdc1 (syndecan 1): (TS21, RNA in situ) PMID:11091071
- Lhx8 (LIM homeobox protein 8): (TS21, RNA in situ) PMID:12703558
- Ercc3 (excision repair cross-complementing rodent repair deficiency, complementation group 3): (TS22, RNA in situ) PMID:23239958; (TS24, RNA in situ) PMID:23239958
- Hey1 (hairy/enhancer-of-split related with YRPW motif 1): (TS21, RNA in situ) PMID:29155305
- Vwde (von Willebrand factor D and EGF domains): (TS27, RT-PCR) PMID:34957547
- Osr2 (odd-skipped related 2): (TS22, RNA in situ) PMID:11520675
- Rspo1 (R-spondin 1): (TS21, RNA in situ) PMID:24616052; (TS22, RNA in situ) PMID:24616052
- Map2k1 (mitogen-activated protein kinase kinase 1): (TS24, RNA in situ) PMID:23239958
- Msx1 (msh homeobox 1): (TS22, RNA in situ) PMID:7577436
- Nbl1 (NBL1, DAN family BMP antagonist): (TS22, RNA in situ) PMID:17164417
- Rspo3 (R-spondin 3): (TS21, RNA in situ) PMID:24616052
- Has2 (hyaluronan synthase 2): (TS26, RNA in situ) PMID:27289075; (TS24, RNA in situ) PMID:27289075
- Cdh2 (cadherin 2): (TS24, immunohistochemistry) PMID:30504223
- Smoc2 (SPARC related modular calcium binding 2): (TS22, knock-in reporter) PMID:32908163; (TS26, knock-in reporter) PMID:32908163
- Rps6 (ribosomal protein S6): (TS22, immunohistochemistry) PMID:23053848; (TS24, immunohistochemistry) PMID:23053848
- Rdh10 (retinol dehydrogenase 10 (all-trans)): (TS26, RNA in situ) PMID:17849458
- Ror2 (receptor tyrosine kinase-like orphan receptor 2): (TS25, RNA in situ) PMID:21246660; (TS22, RNA in situ) PMID:21246660; 1 more
- Crabp1 (cellular retinoic acid binding protein I): (TS22, RNA in situ) PMID:1966045
- Rarg (retinoic acid receptor, gamma): (TS22, RNA in situ) PMID:1966045
- Rspo4 (R-spondin 4): (TS21, RNA in situ) PMID:24616052
- Rspo2 (R-spondin 2): (TS21, RNA in situ) PMID:24616052
- Barx1 (BarH-like homeobox 1): (TS21, RNA in situ) PMID:9541211
- Slit2 (slit guidance ligand 2): (TS21, RNA in situ) PMID:11520671; (TS22, RNA in situ) PMID:11520671
- Cldn11 (claudin 11): (TS27, RNA in situ) PMID:17075866
- Prrx2 (paired related homeobox 2): (TS24, RNA in situ) PMID:9403116
- Slit3 (slit guidance ligand 3): (TS21, RNA in situ) PMID:11520671
- Sox2 (SRY (sex determining region Y)-box 2): (TS21, RNA in situ) PMID:22835638; (TS22, RNA in situ) PMID:22835638; 3 more
- Rps6ka3 (ribosomal protein S6 kinase A3): (TS26, RNA in situ) PMID:24416220
- Hspg2 (perlecan (heparan sulfate proteoglycan 2)): (TS24, immunohistochemistry) PMID:15928325; (TS22, immunohistochemistry) PMID:15928325; 3 more
- Homer3 (homer scaffolding protein 3): (TS22, RNA in situ) PMID:32070057; (TS21, immunohistochemistry) PMID:32070057; 2 more
- Chrna7 (cholinergic receptor, nicotinic, alpha polypeptide 7): (TS22, knock-in reporter) PMID:22666322; (TS21, knock-in reporter) PMID:22666322
- Pcna (proliferating cell nuclear antigen): (TS24, immunohistochemistry) PMID:26310138
- Kmt2d (lysine (K)-specific methyltransferase 2D): (TS22, immunohistochemistry) PMID:34724040; (TS21, immunohistochemistry) PMID:34724040
- Dspp (dentin sialophosphoprotein): (TS26, immunohistochemistry) PMID:37213079
- Itgav (integrin alpha V): (TS22, immunohistochemistry) PMID:8834471; (TS21, immunohistochemistry) PMID:8834471
- Vcan (versican): (TS27, immunohistochemistry) PMID:31034318; (TS28, immunohistochemistry) PMID:31034318; 2 more
- Mir98 (microRNA 98): (TS21, RNA in situ) PMID:22753148
- Mir203 (microRNA 203): (TS21, RNA in situ) PMID:22753148
- Wif1 (Wnt inhibitory factor 1): (TS24, RNA in situ) PMID:25893927; (TS22, immunohistochemistry) PMID:25893927; 2 more
- Frzb (frizzled-related protein): (TS22, RNA in situ) PMID:10415363; (TS21, RNA in situ) PMID:10415363
- Mir148a (microRNA 148a): (TS21, RNA in situ) PMID:22753148
- Robo1 (roundabout guidance receptor 1): (TS24, RNA in situ) PMID:11520671; (TS22, RNA in situ) PMID:11520671; 2 more
- Dlx2 (distal-less homeobox 2): (TS21, RNA in situ) PMID:11091071
- Cmklr1 (chemerin chemokine-like receptor 1): (TS24, immunohistochemistry) PMID:23053848; (TS22, immunohistochemistry) PMID:23053848
- Kctd1 (potassium channel tetramerisation domain containing 1): (TS22, RNA in situ) PMID:33460639
- Mir378a (microRNA 378a): (TS21, RNA in situ) PMID:22753148
- Homer1 (homer scaffolding protein 1): (TS21, immunohistochemistry) PMID:32070057; (TS22, immunohistochemistry) PMID:32070057; 2 more
- Sfrp2 (secreted frizzled-related protein 2): (TS21, RNA in situ) PMID:10415363
- Homer2 (homer scaffolding protein 2): (TS21, RNA in situ) PMID:32070057; (TS22, RNA in situ) PMID:32070057; 2 more
- Vim (vimentin): (TS24, immunohistochemistry) PMID:30504223
- Itgb1 (integrin beta 1 (fibronectin receptor beta)): (TS26, immunohistochemistry) PMID:8834471; (TS21, immunohistochemistry) PMID:8834471; 1 more
- Fhl2 (four and a half LIM domains 2): (TS21, immunohistochemistry) PMID:26759258; (TS22, immunohistochemistry) PMID:22461197
- Sox9 (SRY (sex determining region Y)-box 9): (TS21, RNA in situ) PMID:9541211
- Bambi (BMP and activin membrane-bound inhibitor): (TS22, RNA in situ) PMID:17164417

Further genes annotated to more specific terms (169):
Ppp3ca, Zeb1, Itgb5, Msx2, Dlx6, Bmpr2, Rps6ka1, Bmp2, Tbx2, Ly6a, Mmp9, Sack1h, Nucleolin, Ptch2, Pdlim7, Ehmt2, Lypd1, Tjp1, Pdgfrb, Rps6ka6, Mcam, Kdr, Col12a1, Lyve1, Slc26a1,
Ankrd11, Ptprc, Dkk1, Tor1aip2, Hhip, Nanog, Dact1, Emx2, Klf4, Bmpr1b, Hnrnpab, Fosb, Dlx1, Epas1, Traf1, Bmp4, Fam20c, Ncam1, Hnrnpr, Hoxb6, Pdgfa, Acta2, Hif1a, Sdc2, Ptn,
Orai1, Zfp354c, Egfr, Slc2a1, mt-Atp6, Wnt10b, Tgfb2, Eaf2, Lfng, Foxb1, Xbp1, Mtnr1a, Slc10a7, Sema3a, Eif2ak3, Ccn2, Foxj1, Dlx5, Nt5e, Sp6, Cd34, Creb3l1, Pgk1, Snai1, Dkk2,
Pianp, Map1lc3a, Hspa8, Col14a1, Prrx1, Traf4, Btrc, Hmga2, Arnt, Rpl21, Fgf10, Mir145a, Bglap, Pdgfb, Dact3, Thy1, Etv5, Fgf4, Spp1, Aldh1a2, Slc26a2, Tead1, Ibsp, Appl2, Bgn,
Amelx, Alcam, Mir875, Erbb2, Cdc50b, Mcm7, Lgr4, Rab23, Cpne7, Sdc3, Postn, Bglap2, Egr1, Brd9, Ntn1, Dnaja1, Tmsb10, Chrd, Cd68, Ppp3r1, Cd163, Ppp3cb, Pou3f1, Tuft1, Notum,
Mcm5, Gtf2i, Becn1, Vsnl1, Hsp90aa1, Mtnr1b, Runx3, Apcdd1, Tgfbr2, Pcdhga12, Dlx4, Cldn5, Traf6, Eif3i, Aldh1a3, Sost, Cdk4, Satb2, Lin28a, Sema3b, Crabp2, Ntn3, Tent5a, Pdgfra, Nes,
Mir143, Atf6, Prnp, Set, Il11ra1, Slc2a2, Casp3, Reln, Dmp1, Lrrn3, Bsg, Pecam1, Dab1, Numb, Wnt10a, Hyal2, Ern1, Prkar1a, Cnbp

Structure: molar mesenchyme
Identifier: EMAPA:32881
Parent terms: part of tooth mesenchyme; part of molar
Child terms with annotated genes: lower jaw molar mesenchyme (158); upper jaw molar mesenchyme (44); molar dental papilla (165)
